Organism: Drosophila melanogaster
Source: Alliance of Genome Resources curated wild-type expression

Genes expressed here (11):
- asrij (asrij): (larval stage, immunohistochemistry) PMID:22110713
- Btk (Bruton tyrosine kinase): (prepupal stage, RNA in situ) PMID:2129225
- galectin (galectin): (larval stage, northern) PMID:11809773
- Hsp83 (Heat shock protein 83): (larval stage, immunohistochemistry) PMID:21603603
- ItgaPS4 (Integrin alphaPS4 subunit): (third instar larval stage, immunohistochemistry) PMID:24163435; (third instar larval stage, immunohistochemistry) PMID:20689801
- msn (misshapen): (third instar larval stage, in situ reporter) PMID:19830816; (third instar larval stage, in situ reporter) PMID:15857916
- mys (myospheroid): (larval stage, immunohistochemistry) PMID:21603603
- PPO3 (Prophenoloxidase 3): (larval stage, RT-PCR) PMID:26437768; (larval stage, in situ reporter) PMID:26437768
- Rac1 (Rac1): (larval stage, immunohistochemistry) PMID:21603603
- sd (scalloped): (third instar larval stage, in situ reporter) PMID:25454586
- spz (spatzle): (larval stage, immunohistochemistry) PMID:21203476

Structure: lamellocyte
Hemocyte of the larva that is large, flat and regularly shaped and is involved encapsulation as part of the immune response. They contain short and narrow vesicles of rough endoplasmic reticulum, a well developed Golgi apparatus and some free ribosomes. Lamellocytes are not found in embryos and adults, and are rare in healthy larvae, although their differentiation can be induced by parasitoid wasp infection. Lamellocytes are involved in encapsulating and killing parasites. They differentiate both from the lymph gland and from the sessile hemocyte population. They express atilla (Cattenoz et al., 2020).
Identifier: FBbt:00001687
Parent terms: is a embryonic/larval hemocyte; is a mesodermal derivative
